DisGeNET Gene-Disease Associations
Organism: Homo sapiens
Source: Harmonizome
Gene-disease associations sourced from curated repositories, GWAS catalogues, animal models and the scientific literature

Hypomyelination: DARS1, DARS2, HYCC1
Hemisacrum: MNX1, VANGL1
Congenital Macroorchidism: FMR1
Sirenomelia Syndrome: SMOC1
Pericementitis: CRP, GGT1, MMP9
Adactyly: DOLK, NEK1
  The absence of all phalanges of all the digits of a limb and the associated soft tissues. (Human Phenotype Ontology, HP_0009776)
Pili Annulati: FZD10
Salivary Gland Carcinoma Ex Pleomorphic Adenoma: FGF13, FGF2, SOX2, WIF1
Squamous Cell Carcinoma Of Trachea: BRAF, ERBB2, PDGFRA, PIK3CA
Dysgenesis Of The Cerebellar Vermis: CSPP1, INPP5E, KIAA0586, TMEM216
  Defective development of the vermis of cerebellum. (Human Phenotype Ontology, HP_0002195)
Subretinal Membrane: FN1, GFAP, VIM
Exertional Rhabdomyolysis (Disorder): CA12, RYR1
Bohring Syndrome: ASXL1, ASXL3, CD96, CRLF1, KLHL7
Aminoacylase 2 Deficiency: ASPA
Oculomelic Amyoplasia: ECEL1, FBN2, PIEZO2, TNNI2
Acrokeratosis: ATP2A2, NAT9, PTEN
  Overgrowth of the stratum corneum characterized by nodular configurations of the backs of the toes and fingers. (Human Phenotype Ontology, HP_0200016)
Gynandroblastoma: AKT1, DICER1, FOXL2
Poliosis: BHLHA9, FAS, MITF, PTPN22, TMCO1
  Circumscribed depigmentation of the hair of the head or the eyelashes. (Human Phenotype Ontology, HP_0002290)
Young Syndrome: CFTR
Trichorrhexis Nodosa Syndrome: MPLKIP
Angiokeratoma: FUCA1, GLA, MANBA, VEGFA
Opitz Trigonocephaly Syndrome: CD96, FOXP1, IFT140, MAGEL2
Renal Hypoperfusion: REN, TRPV4
Uterovaginal Prolapse: EDN1
Mesocardia: CFC1, H3-3A
  Mesocardia is a abnormal location of the heart in which the heart is in a midline position and the longitudinal axis of the heart lies in the mid-sagittal plane. (Human Phenotype Ontology, HP_0011599)
Larsen Syndrome: ACTB, CHST3, COL7A1, FLNB, GZF1, TGFBR2
  An autosomal dominant disease that is characterized by large-joint dislocations and characteristic craniofacial abnormalities. (Human Disease Ontology, DOID_14764)
Treacher-Collins Syndrome: POLR1D
Reticulohistiocytosis: BRAF
Iridodonesis: ADAMTS17, CHRDL1, CPAMD8, FBN1
  Tremulousness of the iris on movement of the eye, occurring in subluxation of the lens. (Human Phenotype Ontology, HP_0100693)
Eiken Skeletal Dysplasia: PTH1R
